# response to insulin

Organism: Xenopus laevis
Source: Gene Ontology annotations
Aspect: biological process
Evidence codes: ISS sequence or structural similarity

Any process that results in a change in state or activity of a cell or an organism (in terms of movement, secretion, enzyme production, gene expression, etc.) as a result of an insulin stimulus. Insulin is a polypeptide hormone produced by the islets of Langerhans of the pancreas in mammals, and by the homologous organs of other organisms.

Genes annotated directly (1):
- meak7.L (MTOR associated protein, eak-7 homolog L homeolog): acts upstream of or within, ISS

Further genes annotated to more specific terms (19):
- akt1.S (AKT serine/threonine kinase 1 S homeolog)
- bglap.S (bone gamma-carboxyglutamate protein S homeolog)
- cpeb1.L (cytoplasmic polyadenylation element binding protein 1 L homeolog)
- cpeb1.S (cytoplasmic polyadenylation element binding protein 1 S homeolog)
- grb2.L (growth factor receptor bound protein 2 L homeolog)
- grb2.S (growth factor receptor bound protein 2 S homeolog)
- insr.L (insulin receptor L homeolog)
- irs1.L (insulin receptor substrate 1 L homeolog)
- irs1.S (insulin receptor substrate 1 S homeolog)
- irs2.L (insulin receptor substrate 2 L homeolog)
- irs4.L (insulin receptor substrate 4 L homeolog)
- irs4.S (insulin receptor substrate 4 S homeolog)
- pik3r1.L (phosphoinositide-3-kinase regulatory subunit 1 L homeolog)
- pik3r1.S (phosphoinositide-3-kinase regulatory subunit 1 S homeolog)
- pparg.L (peroxisome proliferator activated receptor gamma L homeolog)
- syap1.L (synapse associated protein 1 L homeolog)
- syap1.S (synapse associated protein 1 S homeolog)
- tbc1d4.L (TBC1 domain family member 4 L homeolog)
- tbc1d4.S (TBC1 domain family member 4 S homeolog)

Identifier: GO:0032868
Synonyms: response to insulin stimulus
Parent terms: is a response to peptide hormone
Child terms with annotated genes: cellular response to insulin stimulus (19)
